# Cartilage progenitor cell, Cartilage

Organism: Homo sapiens
Source: CellMarker 2.0
Tissue: Cartilage
Condition: normal

Marker genes (10):
- BIRC5 (baculoviral IAP repeat containing 5): experiment (PMID 34045450)
- CKAP2 (cytoskeleton associated protein 2): experiment (PMID 34045450)
- CENPF (centromere protein F): experiment (PMID 34045450)
- CDKN3 (cyclin dependent kinase inhibitor 3): experiment (PMID 34045450)
- PCLAF (PCNA clamp associated factor): reported as KIAA0101; experiment (PMID 34045450)
- MCAM (melanoma cell adhesion molecule): reported as CD146; experiment (PMID 25266708, 27130221)
- UBE2C (ubiquitin conjugating enzyme E2 C): experiment (PMID 34045450)
- COL2: experiment (PMID 27130221)
- TMMN1: experiment (PMID 34045450)
- CDC20 (cell division cycle 20): experiment (PMID 34045450)

Cell Ontology: CL:0000138
Papers: Comparison of the major cell populations among osteoarthritis, Kashin-Beck disease and healthy chondrocytes by single-cell RNA-seq analysis. Cell death & disease 2021 (PMID 34045450) | CD146 as a new marker for an increased chondroprogenitor cell sub-population in the later stages of osteoarthritis. Journal of orthopaedic research : official publication of the Orthopaedic 2014 (PMID 25266708) | Human Cartilage-Derived Progenitor Cells From Committed Chondrocytes for Efficient Cartilage Repair and Regeneration. Stem cells translational medicine 2016 (PMID 27130221)
